Transcription factor: ZNF335 (zinc finger protein 335)
Species: Homo sapiens
Database: ChEA3 tissue library, other lower GI
Content: genes co-expressed with the factor in samples of this tissue

Co-expressed genes (300):
DVL1, NADSYN1, GAK, SBF1, VPS26B, AKAP8L, MUS81, CPSF1, LEMD2, RTEL1, ZER1, TAOK2, ANXA11, ROGDI, BCAR1, SREBF1, TCIRG1, STRN4, MIGA2, DCTN1, SDF4, CAMKK2, TMEM259, WWP2, PTPN18,
GBA2, NCLN, DOT1L, CTDSP1, STK25, MED15, DGKZ, CRAT, TOM1L2, DNAJC5, BAG6, PARP10, USP20, PPP2R5D, PFKL, STAT6, DNM2, ACADVL, MOGS, TRABD, ULK3, UCKL1, PSMD3, DENND4B, AP5B1,
RHOT2, MINK1, TRAF7, TRAPPC14, ACO2, FLII, PDXP, DAP, MBD6, CAPN15, ABHD17A, TPRN, DOCK6, NADK, MVP, MAST2, FBXL6, SCAP, ACAP3, CHMP1A, SGSM3, PLEC, IRAK1, TUBGCP6, ALDOA,
DHX16, IP6K1, SRC, SUPT6H, TYK2, APEH, TMEM94, P4HB, TRAF4, ENTPD6, ZBTB7B, RAB11FIP3, PGGHG, DGKQ, OGFR, HECTD3, ARF1, RPS6KA4, SF1, AP2M1, GRAMD4, NUCB1, FHIP2B, CEP170B, DHX38,
MTCH1, MAP3K11, PXN, AKT1, ACADS, PPP4C, TBC1D9B, HIP1R, URGCP, MICALL2, BRAT1, PCNX3, CDK10, GTPBP1, HGS, MAN2C1, TRIP10, CTSD, ANAPC2, CLCN7, TSNARE1, CSNK1G2, SCNN1D, MGAT1, PPARD,
PNPLA2, OGDH, SELENOO, FBH1, QARS, RNF123, DAB2IP, MAPK3, INPPL1, BAK1, LGALS3BP, TBC1D13, ARHGEF18, STK11, EIF4H, PLXNB2, CNOT12, LAMB2, PFN1, CDK9, SRRT, MIB2, MGAT4B, SUPT5H, U2AF2,
PDXK, OSBPL7, MICAL1, EEPD1, CC2D1A, HMCES, CBLC, SCRIB, PSKH1, USP19, TTC7A, MYO9B, ZNF784, MYO1C, ARHGEF1, AXIN1, FKBP8, WDR1, HDAC6, LSS, HDGF, MYO18A, NFE2L1, MADD, MYO15B,
PPP1R12C, UNC45A, SNRNP70, MAP2K3, GORASP1, POR, PRKCD, ENGASE, ZBTB48, UBA7, EEIG1, TNFRSF14, UQCRC1, ARAP1, GRK2, CYTH2, RNF40, AAMP, CH507-9B2.3, SMG5, TP53I13, HPS1, TRPM4, RGS11, ZSWIM8,
PPP1R16A, RNF31, ZNF276, FBRS, UPF1, KIFC2, SLC38A10, SLC25A28, SH3BP5L, CLPTM1, NSMF, ATG2A, MAPKAPK2, NHSL3, ATF4, ACTR1B, RNPEP, PSMD2, IDUA, EPS8L2, STARD3, CDK5RAP3, AP5Z1, CHKB, BAX,
UBA1, EXOC7, MAPK8IP3, ORMDL3, RAB40C, ABCD1, GAS2L1, CIZ1, NECAB3, ATP6V0D1, HPCAL1, SIDT2, PLCB3, ATXN7L3, SDHA, PYGO2, TLE5, INPP5E, FZR1, HDAC10, ATG4B, ARFGAP1, KIAA2013, TOP3B, POLG,
CALM3, RAB26, COL18A1, TSEN54, ARHGDIA, KLHDC3, DDX23, RNF220, RAB20, REPIN1, RAVER1, CIC, LRCH4, CAPN1, POM121, GSN, BEGAIN, EFHD2, BSDC1, FBXO31, WDR6, KCTD5, PPP6R2, VILL, GUCD1,
SEMA6C, TPCN1, FBXW5, THOP1, HIRA, PKD1, INTS1, IQCE, TRIM8, NXF1, SMARCD2, MAEA, VASP, PHRF1, CALCOCO1, MTFR1L, TNIP1, SLC25A23, PPP6R1, TMEM214, CFL1, CDIPT, D2HGDH, SEPTIN9, GTPBP6
